Organism: Mus musculus
Source: miEAA, GO Annotations indirect mature

microRNAs (1):
- mmu-miR-124-3p

microRNA set: regulation of mismatch repair (GO:0032423)
